mitochondrial crista
Homo sapiens, Harmonizome dataset GO Cellular Component Annotations 2015

Any of the inward folds of the mitochondrial inner membrane. Their number, extent, and shape differ in mitochondria from different tissues and organisms. They appear to be devices for increasing the surface area of the mitochondrial inner membrane, where the enzymes of electron transport and oxidative phosphorylation are found. Their shape can vary with the respiratory state of the mitochondria. (Gene Ontology, GO_0030061)

Link: http://amigo.geneontology.org/amigo/term/GO:0030061
Set type: cellular component

Genes (7):
BDNF, COX6B2, CYP11A1, LYN, OPA1, SLC8B1, STAR
